Organism: Danio rerio
Source: Alliance of Genome Resources disease annotations
Evidence codes: IEA electronic annotation

Associated genes (1):
- edaradd (EDAR associated via death domain): implicated via orthology, IEA based on EDARADD (Hsa)

Disease: ectodermal dysplasia 11A
A hypohidrotic ectodermal dysplasia that has material basis in heterozygous mutation in the EDARADD gene on chromosome 1q42-q43.
Identifier: DOID:0111653
Synonyms: ECTD11A; ectodermal dysplasia 11A, hypohidrotic/hair/tooth type, autosomal dominant; HED
Parent terms: is a autosomal dominant disease; is a hypohidrotic ectodermal dysplasia
